Organism: Homo sapiens
Source: Gene Ontology annotations
Aspect: cellular component
Evidence codes: IBA biological aspect of ancestor; IDA direct assay; IEA electronic annotation; ISS sequence or structural similarity; NAS non-traceable author statement

Genes annotated directly (22):
- SAP30L (SAP30 like): part of, NAS PMID:28554894
- CSNK2A1 (casein kinase 2 alpha 1): part of, IDA PMID:17827154
- SIN3A (SIN3 transcription regulator family member A): part of, IDA PMID:14966270; IDA PMID:17827154; NAS PMID:22783022; NAS PMID:28554894; 1 more
- ING1 (inhibitor of growth family member 1): part of, NAS PMID:28554894; IBA
- BRMS1 (BRMS1 transcriptional repressor and anoikis regulator): part of, NAS PMID:28554894; IBA
- BRMS1L (BRMS1 like transcriptional repressor): part of, NAS PMID:28554894; IBA
- ARID4A (AT-rich interaction domain 4A): part of, NAS PMID:28554894
- SAP130 (Sin3A associated protein 130): part of, NAS PMID:28554894; IBA
- HDAC1 (histone deacetylase 1): part of, IDA PMID:17827154; NAS PMID:28554894; IEA
- OGT (O-linked N-acetylglucosamine (GlcNAc) transferase): part of, NAS PMID:28554894
- HDAC2 (histone deacetylase 2): part of, IDA PMID:14966270; IDA PMID:17827154; NAS PMID:28554894; IEA
- SINHCAF (SIN3-HDAC complex associated factor): part of, IDA PMID:22984288; NAS PMID:28554894; IBA
- RBBP7 (RB binding protein 7, chromatin remodeling factor): part of, NAS PMID:28554894
- TET1 (tet methylcytosine dioxygenase 1): part of, NAS PMID:28554894
- RBBP4 (RB binding protein 4, chromatin remodeling factor): part of, NAS PMID:17827154; NAS PMID:28554894
- SIN3B (SIN3 transcription regulator family member B): part of, NAS PMID:28554894; IBA
- PHF12 (PHD finger protein 12): part of, IDA PMID:22048773; IBA
- SAP30 (Sin3A associated protein 30): part of, NAS PMID:28554894
- SUDS3 (SIN3A corepressor complex component SDS3): part of, NAS PMID:28554894; IBA; IEA; ISS PMID:11909966
- MORF4L1 (mortality factor 4 like 1): part of, IDA PMID:14966270
- ING2 (inhibitor of growth family member 2): part of, IDA PMID:16387653; NAS PMID:28554894; IBA
- ARID4B (AT-rich interaction domain 4B): part of, NAS PMID:28554894

GO term: Sin3-type complex
Any of a number of evolutionarily conserved histone deacetylase complexes (HDACs) containing a core consisting of a paired amphipathic helix motif protein (e.g. Sin3p in S. cerevisiae, Pst1 in S. pombe or Sin3A in mammals) at least one class I histone deacetylase (e.g. Rpd3p in S. cerevisiae, Clr6 in S. pombe, or HDAC1 and HDAC2 in mammals), and at least one WD40 repeat protein (e.g. Ume1p in S. cerevisiae, Prw1 in S. pombe, or RbAp46 and RbAp48 in mammals). These complexes also contain a variable number of other proteins that direct histone binding, DNA binding, or add other functionality to the complex.
Identifier: GO:0070822
Parent terms: is a histone deacetylase complex; part of nuclear chromosome; part of chromatin
